# decreased interleukin-23 secretion

Organism: Mus musculus
Source: Mouse Genome Informatics, Mammalian Phenotype annotations of single-gene genotypes

reduction in the production or release of a heterodimeric cytokine that plays a role in innate and adaptive immune responses; it is produced by dendritic cells, macrophages and a variety of other immune cells

Genes whose perturbation gives this phenotype (5):
- Fastk (Fas-activated serine/threonine kinase): Fastk<tm1.1Andp>/Fastk<tm1.1Andp> PMID:20363972
- Muc5b (mucin 5, subtype B, tracheobronchial): Muc5b<tm1.2Evns>/Muc5b<tm1.2Evns> PMID:24317696
- Clec4n (C-type lectin domain family 4, member n): Clec4n<tm1Yiw>/Clec4n<tm1Yiw> PMID:20493731
- Card9 (caspase recruitment domain family, member 9): Card9<tm1Tks>/Card9<tm1Tks> PMID:20493731
- Fcer1g (Fc receptor, IgE, high affinity I, gamma polypeptide): Fcer1g<tm1Rav>/Fcer1g<tm1Rav> PMID:20493731

Identifier: MP:0008691
Synonyms: decreased IL-23 secretion; decreased IL23 secretion; reduced IL-23 secretion; reduced IL23 secretion
Parent terms: is a abnormal interleukin-23 secretion
